Ectromelia virus ERPV ribonucleotide reductase small subunit
Homo sapiens, Enrichr library Virus-Host PPI P-HIPSTer 2020

Set type: human proteins that interact, or are predicted to interact, with a virus or viral protein
Resource: http://phipster.org/

Genes (12):
APP, ATM, BRCA1, EP300, FTHL17, GRB2, QKI, RRM2, RRM2B, SRC, STAT1, STAT3
